Organism: Mus musculus
Source: Enrichr library Allen Brain Atlas
Set type: genes expressed above or below the brain average in a brain structure
Resource: http://www.brain-map.org/

Up-regulated or higher (301):
A2m, Aass, Abca13, Abca4, Abcc4, Abcd3, Abcg8, Acaa2, Acacb, Acad8, Acadsb, Ace, Acot4, Adam32, Adap2, Agpat2, Ahctf1, Ahnak, Aldh2, Als2, Dao, Aqp1, Arap1, Arhgap29, Arhgap31,
Arhgap5, Arl9, Armc2, Asb14, Atp11c, Atp5mc1, Avpr2, Bcl2a1a, Bfsp2, Bicc1, Bpifb2, Bst1, C11ORF65, C11ORF88, C16ORF90, C19ORF18, C1galt1c1, C1ORF192, C20ORF96, C21ORF62, C2ORF82, C4ORF51, Ca12, Cab39l, Cacfd1,
Capsl, Casq2, Catsper1, Cavin1, Ccdc13, Ccno, Cdc42ep4, Cdh15, Cdh3, Cdh5, Cecr2, Cep192, Cep57, Cep70, Cfh, Chn2, Cldn1, Cldn2, Clec4d, Clec4g, Cnot2, Cnpy1, Col1a2, Col4a3, Col4a5,
Col6a6, Col8a1, Col8a2, Col9a3, Colec12, Cp, Cpt1a, Creld2, Crhr2, Csrp2, Ctsc, Dact1, Dipk1c, Dll4, Dnajc3, Dock11, Ebf2, Efemp1, Efs, Elovl7, Emp1, En2, Eogt, Ephx1, Erich6b,
F11r, F13a1, F5, Fam107a, Fam107b, Fam111a, Fam151b, Fam3b, Fcgrt, Folr1, Foxa3, Foxr1, Frem1, Fzd4, Gal3st2, Gcnt3, Gdf10, Glb1l3, Gm2a, Gnai3, Gng13, Gng5, Gnpda2, Gpsm3, Grid2,
H13, H1f2, H2az2, Hbegf, Heg1, Higd1b, Hsd11b1, Hspb8, Id1, Igfbp3, Igfbp7, Igsf5, Il17re, Inmt, Iqgap1, Itgb2, Itpripl1, Izumo1, Kcne2, Kcnj13, Kdm4d, Kirrel1, Kl, Krt18, Nrl,
Lcn9, Lfng, Lgals3bp, Lhx1, LOC100507656, Loxl2, Lrp10, Lrp5, Lrrc52, Ly6g5b, Lyz1, Mapk1ip1l, Mcm3, Mfrp, Mgmt, Mgp, Miga1, Mitf, Mlf1, Mmut, Mov10l1, Msrb3, Msx1, Mto1, Mxra8,
Mybpc1, Myo7a, Nedd1, Neu4, Nexn, Ngfr, Nid2, Nlrp12, Notch2, Nucb1, Id3, Or52d1, Or9a2, Osm, Otx2, Paqr6, Pcolce, Pcolce2, Pcp2, Pdgfrb, Pdia3, Pdia4, Pdpn, Pgpep1l, Phactr2,
Phldb2, Pigv, Plekhg2, Pltp, Plxnb2, Pon2, Ppfibp2, Prdm6, Prex2, Prlr, Prom1, Prpf4, Psd2, Ptch1, Ptprc, Qrich2, Raver1, Rbm47, Rbp1, Rgs5, Rin3, RNASET2, S100a1, S1pr3, SAA2-SAA4,
Scube3, Sema3b, Serpinh1, Sgk1, Sgms1, Slc12a2, Slc13a4, Slc15a4, Slc1a6, Slc20a2, Slc22a4, Slc24a5, Slc28a3, Slc31a1, Slc35d2, Slc4a2, Slc4a5, Slc67a1, Slc6a20b, Slc7a10, Slco1c1, Smo, Smpdl3a, Sod3, Sorbs3,
Sostdc1, Spg11, Srd5a1, St6galnac2, Steap1, Stk17b, Stk36, STRA13, Stra6, Stx18, Stxbp4, Suclg2, Syne2, Tchhl1, Tex11, Tgfb2, Tgfbr2, Timp3, Timp4, Tinag, Tmc7, Tmed1, Tmem176b, Tmem237, Tmem62,
Tmem72, Tmod3, Tmprss11a, Tns3, Traf3ip2, Trem2, Trp53, Trpv4, Ttll9, Ttr, Txnip, Ubxn10, Ugt2a2, UGT2B7, Vim, Wdr86, Wfikkn2, Wif1, Wt1, Zc3h6, Zfp36l2, Zfp69, Zkscan14, Zkscan5, ZNF616,
Znrf4

Down-regulated or lower (300):
Dus1l, Zfyve1, Nat8l, Noc2l, Tbcb, Epn2, Exosc7, Pfn2, Eipr1, Npepps, Mtmr6, Tro, Aldh3a2, Fgf9, Adcyap1r1, Fermt1, Rabif, Cdo1, Gnpat, Fabp5, Ppp1r9b, Robo2, Farp2, Pole3, Prpf19,
Tuba1b, Actl6b, Sfxn2, Dhx30, Six3, Kbtbd11, Exosc10, Actg1, Myh11, Plk4, Pafah1b2, Dbn1, Esco1, Mettl22, Unc119, Rab17, Bin1, Marcksl1, Amph, Pcdh10, Hhipl1, Gabrb3, Add2, Trim63, Senp3,
Rdh16, Lrrc7, Tspan10, Ccdc22, Kifap3, Slc4a1ap, Epm2aip1, Fgf3, Fam110a, Rbck1, Enox1, Snurf, Adat1, Kcnb1, Stra8, Tubg2, Sox10, Pum1, Ep400, Smc5, Sdhaf4, Nars2, Hacd2, Tmeff1, Tbc1d13,
Cpne7, Eif4ebp1, Nmt2, Slc36a2, N4bp2l2, Rp9, Dhcr7, Rbsn, Hook2, Sds, Brox, Rab27a, Scn11a, ZNF644, Lect2, Fbxw11, Dpf1, Phlda1, Gramd1a, Myt1l, Ankrd11, Dusp19, Fubp1, Lingo1, Cbx7,
Nans, Sart3, Sesn3, Rpl11, Cox7a2l, Sgsm1, Htr1a, Pllp, Idnk, Tspyl1, Cdh8, Prickle2, Mfap2, Rufy2, C10ORF35, C1ORF35, Gatd1, Atg13, Rpap2, Rps15, Sltm, Tmc8, Tmcc3, Gpr17, Tlcd4,
Dcaf12, Rnf180, Klhdc4, Erlec1, Exosc2, Armc5, Mical2, Nedd4l, Coro1c, Zfp365, Polr3f, Asphd2, Cenpm, Frat1, Gps1, Secisbp2l, Entpd7, Atp8b2, Slc25a12, Snrnp70, Cer1, Vps37c, Stmn1, C12ORF10, Mapt,
Zbtb8b, Myh4, Sult4a1, Fto, Daam2, Sugp2, Tubb2a, Rasgrf2, Stmn4, Tesk2, Dusp26, Brd8, Apbb1, Rnasek, Yipf4, Apbb1ip, Mtif2, Add1, Pank1, Ssx2ip, Rab6a, Med6, Rars2, Grin2b, Syn1,
Rfc4, Cntnap2, Anapc4, Cd5, Dync1li1, Chrm3, Lmbr1, Tfpt, Ahsa1, Igfbp1, Nfx1, Rhbdd2, Rbm6, Necab1, Chd5, Cpne5, Cox7a2, Ssh3, Lilra5, Hbs1l, Isca1, H2az1, Picalm, Nudt2, Aadat,
Gnb1, Fbxo32, N4bp2l1, Psmd3, Sppl3, Cacna1h, Ube2h, Nle1, Stxbp6, Pus10, Med27, Mllt11, Arpp21, Nudc, Etnk1, Comt, Appbp2, 6430548M08Rik, Sumo1, Fkbp3, Ralyl, Hsd17b4, Amacr, Mgat1, Cmas,
Rexo2, Eef1g, Fbxw4, Tor1b, Eid3, Trex1, Ankrd13d, Nop16, C1ORF123, Bcl2l2, Smtnl1, Amotl1, G3bp2, Evl, Rpl13a, Hnrnpd, Pcdh1, Fam171b, Ptrh2, Tspan7, Prnp, Herc1, Fbh1, Sar1a, Bspry,
Arpc1a, Zscan20, Sgcz, Eif3m, Rnf2, Phf23, Lyrm2, Reep3, Kras, Ect2, Stk32c, Rsrc1, Sh2d5, Srpx2, Golga7, Lancl2, Fam98c, Prr12, Sema6a, Habp4, Wdr5, Smpd4, Nono, Rccd1, Fnbp4,
B3galnt1, Rgs7, Rsph4a, Rab27b, Anapc16, Nox4, C5ORF30, Fez1, Rrp7a, Enah, Rcc1, Ddx39b, Fbxo45, Trib2, Stmn3, Xpo1, Nudt9, Parp8, Csmd1, Fgf1, Vti1b, Pth2r, Hmox2, Pkm, Csnk1e

Gene list: Nodulus (X), molecular layer
